Organism: Homo sapiens
Source: Rat Genome Database disease ontology annotations
Evidence codes: EXP inferred from experiment; IAGP association of genotype and phenotype; IEP expression pattern

Genes annotated directly (2):
- KLF1 (KLF transcription factor 1): IEP PMID:22965552
- RPS14 (ribosomal protein S14): EXP from CTD; IAGP from OMIM

Disease: chromosome 5q deletion syndrome
A chromosomal deletion syndrome characterized by severe macrocytic anemia erythroid hypoplasia in the bone marrow, hypolobated micromegakaryocytes and that has material basis in somatic deletion of 1 allele of the RPS14, MIR145, MIR146A and/or DDX41 genes on chromosome 5q.
Identifier: DOID:0090016
Synonyms: 5q deletion syndrome; 5q- syndrome; 5q- syndrome, refractory macrocytic anemia due to 5q deletion; MYELODYSPLASTIC SYNDROME ASSOCIATED WITH ISOLATED DEL(5Q); myelodysplastic syndrome associated with isolated del(5q) chromosome abnormality
Parent terms: is a chromosomal deletion syndrome; is a macrocytic anemia
